# PMC3095949__F3

Organism: Homo sapiens
Source: Harmonizome dataset PFOCR Pathway Figure Associations 2024
Set type: pathway
Association: protein-pathway associations extracted from figures in published literature
Measurement: association by literature curation

Functional pathway analysis of the 28-gene prognostic signature using Ingenuity Pathway Analysis (Pathway Figure Optical Character Recognition, )

Genes (29):
- BIK (BCL2 interacting killer)
- CHUK (component of inhibitor of nuclear factor kappa B kinase complex)
- CSTF1 (cleavage stimulation factor subunit 1)
- DBF4 (DBF4-CDC7 kinase regulatory subunit)
- DUSP5 (dual specificity phosphatase 5)
- ERCC4 (ERCC excision repair 4, endonuclease catalytic subunit)
- FCAR (Fc alpha receptor)
- GBP1 (guanylate binding protein 1)
- HSP90AB1 (heat shock protein 90 alpha family class B member 1)
- HSPG2 (heparan sulfate proteoglycan 2)
- INPPL1 (inositol polyphosphate phosphatase like 1)
- KLRK1 (killer cell lectin like receptor K1)
- KRT15 (keratin 15)
- MMP12 (matrix metallopeptidase 12)
- MSH2 (mutS homolog 2)
- NR3C1 (nuclear receptor subfamily 3 group C member 1)
- PMS2 (PMS1 homolog 2, mismatch repair system component)
- PSMC3 (proteasome 26S subunit, ATPase 3)
- RAD52 (RAD52 DNA repair protein)
- RRM2 (ribonucleotide reductase regulatory subunit M2)
- S100P (S100 calcium binding protein P)
- SLC25A5 (solute carrier family 25 member 5)
- SP1 (Sp1 transcription factor)
- TM4SF1 (transmembrane 4 L six family member 1)
- TMEM97 (transmembrane protein 97)
- TP53 (tumor protein p53)
- TXNRD1 (thioredoxin reductase 1)
- UBQLN2 (ubiquilin 2)
- WRN (WRN RecQ like helicase)

Study: PMC3095949
Link: https://pfocr.wikipathways.org/figures/PMC3095949__F3.html
